# POU5F1 (POU class 5 homeobox 1) (part 1 of 5)

Organism: Homo sapiens
Source: TFLink, small- and large-scale evidence

Targets (16552):
A1BG, A2M, A2ML1, A3GALT2, A4GALT, AAAS, AACS, AADAC, AADACL2, AADACL3, AADACL4, AADAT, AAGAB, AAK1, AAMDC, AAMP, AANAT, AAR2, AARD, AARS1, AARS2, AARSD1, AASDH, AASDHPPT, AASS,
AATF, ABAT, ABCA1, ABCA10, ABCA13, ABCA2, ABCA3, ABCA4, ABCA5, ABCA6, ABCA7, ABCA8, ABCA9, ABCB1, ABCB10, ABCB4, ABCB6, ABCB7, ABCB8, ABCB9, ABCC1, ABCC10, ABCC11, ABCC12, ABCC3,
ABCC4, ABCC5, ABCC8, ABCC9, ABCD1, ABCD2, ABCD3, ABCD4, ABCE1, ABCF1, ABCF2, ABCF3, ABCG1, ABCG2, ABCG4, ABCG5, ABCG8, ABHD1, ABHD10, ABHD11, ABHD12, ABHD12B, ABHD13, ABHD14A, ABHD14A-ACY1,
ABHD14B, ABHD15, ABHD16A, ABHD17A, ABHD17B, ABHD18, ABHD2, ABHD3, ABHD4, ABHD5, ABHD6, ABHD8, ABI1, ABI2, ABI3, ABI3BP, ABITRAM, ABL1, ABL2, ABLIM1, ABLIM2, ABLIM3, ABR, ABRA, ABRACL,
ABRAXAS1, ABRAXAS2, ABT1, ABTB1, ABTB2, ABTB3, ACAA1, ACAA2, ACACA, ACACB, ACAD10, ACAD11, ACAD8, ACAD9, ACADL, ACADM, ACADS, ACADSB, ACADVL, ACAN, ACAP1, ACAP2, ACAP3, ACAT1, ACAT2,
ACBD3, ACBD4, ACBD5, ACBD6, ACBD7, ACCS, ACD, ACE, ACER1, ACER2, ACER3, ACHE, ACIN1, ACKR1, ACKR2, ACKR3, ACKR5, ACLY, ACO1, ACO2, ACOD1, ACOT11, ACOT12, ACOT13, ACOT7,
ACOT8, ACOT9, ACOX1, ACOX2, ACOX3, ACOXL, ACP1, ACP2, ACP3, ACP5, ACP6, ACP7, ACRBP, ACRV1, ACSBG1, ACSBG2, ACSF2, ACSF3, ACSL1, ACSL3, ACSL4, ACSL6, ACSM1, ACSM2A, ACSM3,
ACSM4, ACSS1, ACSS2, ACSS3, ACTA1, ACTA2, ACTB, ACTG1, ACTL6A, ACTL6B, ACTL8, ACTMAP, ACTN1, ACTN2, ACTN3, ACTN4, ACTR10, ACTR1A, ACTR1B, ACTR2, ACTR3, ACTR3B, ACTR3C, ACTR5, ACTR6,
ACTR8, ACTRT2, ACTRT3, ACVR1, ACVR1B, ACVR1C, ACVR2A, ACVR2B, ACVRL1, ACY1, ACYP1, ACYP2, ADA, ADA2, ADAD1, ADAD2, ADAM10, ADAM11, ADAM12, ADAM15, ADAM17, ADAM19, ADAM22, ADAM23, ADAM28,
ADAM29, ADAM32, ADAM33, ADAM8, ADAM9, ADAMTS1, ADAMTS10, ADAMTS12, ADAMTS13, ADAMTS14, ADAMTS15, ADAMTS16, ADAMTS17, ADAMTS18, ADAMTS19, ADAMTS2, ADAMTS20, ADAMTS3, ADAMTS4, ADAMTS5, ADAMTS6, ADAMTS7, ADAMTS9, ADAMTSL1, ADAMTSL2,
ADAMTSL3, ADAMTSL4, ADAMTSL5, ADAP1, ADAP2, ADAR, ADARB1, ADARB2, ADAT1, ADAT2, ADAT3, ADCK1, ADCK2, ADCK5, ADCY1, ADCY2, ADCY3, ADCY4, ADCY5, ADCY6, ADCY7, ADCY8, ADCY9, ADCYAP1, ADCYAP1R1,
ADD1, ADD2, ADD3, ADGB, ADGRA1, ADGRA2, ADGRA3, ADGRB1, ADGRB2, ADGRB3, ADGRD1, ADGRD2, ADGRE1, ADGRE2, ADGRE3, ADGRE5, ADGRF1, ADGRF2P, ADGRF3, ADGRF4, ADGRF5, ADGRG1, ADGRG2, ADGRG3, ADGRG6,
ADGRG7, ADGRL1, ADGRL2, ADGRL3, ADGRL4, ADGRV1, ADH1B, ADH5, ADH6, ADH7, ADHFE1, ADI1, ADIPOQ, ADIPOR1, ADIPOR2, ADIRF, ADISSP, ADK, ADM, ADM2, ADNP, ADNP2, ADO, ADORA1, ADORA2A,
ADORA2B, ADPGK, ADPRH, ADPRHL1, ADPRM, ADPRS, ADRA1A, ADRA1B, ADRA1D, ADRA2A, ADRA2B, ADRA2C, ADRB1, ADRB3, ADRM1, ADSL, ADSS1, ADSS2, ADTRP, AEBP1, AEBP2, AEN, AFAP1, AFAP1L1, AFAP1L2,
AFDN, AFF1, AFF3, AFF4, AFG1L, AFG2A, AFG2B, AFG3L2, AFMID, AFP, AFTPH, AGA, AGAP1, AGAP2, AGAP3, AGBL1, AGBL2, AGBL3, AGBL4, AGBL5, AGFG1, AGFG2, AGGF1, AGK, AGL,
AGMAT, AGO1, AGO2, AGO3, AGO4, AGPAT1, AGPAT2, AGPAT3, AGPAT4, AGPAT5, AGPS, AGRN, AGT, AGTPBP1, AGTR1, AGTRAP, AGXT, AGXT2, AHCTF1, AHCY, AHCYL1, AHCYL2, AHDC1, AHI1, AHNAK,
AHNAK2, AHR, AHRR, AHSA1, AHSA2P, AHSG, AICDA, AIDA, AIF1, AIF1L, AIFM1, AIFM2, AIFM3, AIG1, AIM2, AIMP1, AIMP2, AIP, AIRE, AIRIM, AJAP1, AJUBA, AK1, AK2, AK3,
AK4, AK5, AK6, AK7, AK8, AK9, AKAIN1, AKAP1, AKAP10, AKAP11, AKAP12, AKAP13, AKAP17A, AKAP19, AKAP3, AKAP5, AKAP6, AKAP7, AKAP8, AKAP8L, AKAP9, AKIP1, AKIRIN1, AKIRIN2, AKNA,
AKNAD1, AKR1A1, AKR1B1, AKR1B15, AKR1C3, AKR1C4, AKR1D1, AKR1E2, AKR7A2, AKR7A3, AKT1, AKT1S1, AKT2, AKT3, AKTIP, ALAD, ALAS1, ALB, ALCAM, ALDH16A1, ALDH18A1, ALDH1A1, ALDH1A2, ALDH1A3, ALDH1B1,
ALDH1L1, ALDH1L2, ALDH2, ALDH3A1, ALDH3A2, ALDH3B1, ALDH3B2, ALDH4A1, ALDH5A1, ALDH6A1, ALDH7A1, ALDH8A1, ALDH9A1, ALDOA, ALDOB, ALDOC, ALG1, ALG10, ALG10B, ALG11, ALG12, ALG13, ALG14, ALG2, ALG3,
ALG5, ALG6, ALG8, ALG9, ALK, ALKAL1, ALKAL2, ALKBH1, ALKBH2, ALKBH3, ALKBH4, ALKBH5, ALKBH6, ALKBH7, ALKBH8, ALLC, ALMS1, ALOX12, ALOX12B, ALOX15, ALOX5, ALOXE3, ALPK1, ALPK2, ALPK3,
ALPL, ALPP, ALS2, ALS2CL, ALX1, ALX3, ALX4, ALYREF, AMACR, AMBP, AMBRA1, AMD1, AMDHD1, AMDHD2, AMELX, AMER1, AMER2, AMER3, AMFR, AMH, AMHR2, AMIGO1, AMIGO2, AMIGO3, AMMECR1,
AMMECR1L, AMN, AMN1, AMOT, AMOTL1, AMOTL2, AMPD2, AMPD3, AMPH, AMT, AMZ1, AMZ2, ANAPC1, ANAPC10, ANAPC11, ANAPC13, ANAPC15, ANAPC16, ANAPC2, ANAPC4, ANAPC5, ANAPC7, ANG, ANGEL1, ANGEL2,
ANGPT1, ANGPTL1, ANGPTL2, ANGPTL3, ANGPTL4, ANGPTL5, ANGPTL6, ANGPTL8, ANHX, ANK1, ANK2, ANK3, ANKAR, ANKDD1A, ANKDD1B, ANKEF1, ANKFN1, ANKFY1, ANKH, ANKHD1, ANKHD1-EIF4EBP3, ANKIB1, ANKK1, ANKLE1, ANKLE2,
ANKMY1, ANKMY2, ANKRA2, ANKRD1, ANKRD10, ANKRD11, ANKRD12, ANKRD13A, ANKRD13B, ANKRD13C, ANKRD13C-DT, ANKRD13D, ANKRD16, ANKRD17, ANKRD18A, ANKRD18B, ANKRD2, ANKRD23, ANKRD24, ANKRD26, ANKRD27, ANKRD28, ANKRD29, ANKRD30A, ANKRD31,
ANKRD33, ANKRD33B, ANKRD34A, ANKRD34B, ANKRD35, ANKRD36, ANKRD36B, ANKRD36C, ANKRD37, ANKRD39, ANKRD40, ANKRD40CL, ANKRD42, ANKRD44, ANKRD45, ANKRD46, ANKRD49, ANKRD50, ANKRD52, ANKRD53, ANKRD54, ANKRD55, ANKRD6, ANKRD60, ANKRD62,
ANKRD63, ANKRD66, ANKRD7, ANKRD9, ANKS1A, ANKS1B, ANKS3, ANKS4B, ANKS6, ANKUB1, ANKZF1, ANLN, ANO1, ANO10, ANO2, ANO3, ANO4, ANO5, ANO6, ANO7, ANO8, ANO9, ANOS1, ANP32A, ANP32B,
ANP32E, ANPEP, ANTKMT, ANTXR1, ANTXR2, ANTXRL, ANXA1, ANXA11, ANXA13, ANXA2, ANXA2R, ANXA3, ANXA4, ANXA5, ANXA6, ANXA7, ANXA9, AOAH, AOC1, AOC2, AOC3, AOPEP, AOX1, AP1AR, AP1B1,
AP1G1, AP1G2, AP1M1, AP1M2, AP1S1, AP1S2, AP1S3, AP2A1, AP2A2, AP2B1, AP2M1, AP2S1, AP3B1, AP3B2, AP3D1, AP3M1, AP3M2, AP3S1, AP3S2, AP4B1, AP4E1, AP4M1, AP4S1, AP5B1, AP5M1,
AP5S1, AP5Z1, APAF1, APBA1, APBA2, APBA3, APBB1, APBB1IP, APBB2, APBB3, APC, APC2, APCDD1, APCDD1L, APEH, APELA, APEX1, APEX2, APH1A, APH1B, API5, APIP, APLF, APLN, APLNR,
APLP1, APLP2, APMAP, APOA2, APOA4, APOB, APOBEC3B, APOBEC3D, APOBEC3F, APOBEC3G, APOBR, APOC2, APOC3, APOD, APOE, APOH, APOL1, APOL2, APOL6, APOLD1, APOM, APOO, APOOL, APP, APPBP2,
APPL1, APPL2, APRT, APTX, AQP1, AQP11, AQP3, AQP4, AQP5, AQP6, AQP9, AQR, AR, ARAF, ARAP1, ARAP2, ARAP3, ARB2A, ARC, ARCN1, AREG, AREL1, ARF1, ARF3, ARF4,
ARF5, ARF6, ARFGAP1, ARFGAP2, ARFGAP3, ARFGEF1, ARFGEF2, ARFGEF3, ARFIP1, ARFIP2, ARFRP1, ARG2, ARGFX, ARGLU1, ARHGAP1, ARHGAP10, ARHGAP11B, ARHGAP12, ARHGAP15, ARHGAP17, ARHGAP18, ARHGAP19, ARHGAP20, ARHGAP21, ARHGAP22,
ARHGAP23, ARHGAP24, ARHGAP25, ARHGAP26, ARHGAP27, ARHGAP28, ARHGAP29, ARHGAP30, ARHGAP31, ARHGAP32, ARHGAP33, ARHGAP35, ARHGAP36, ARHGAP4, ARHGAP40, ARHGAP42, ARHGAP44, ARHGAP45, ARHGAP5, ARHGAP6, ARHGAP8, ARHGAP9, ARHGDIA, ARHGDIB, ARHGDIG,
ARHGEF1, ARHGEF10, ARHGEF10L, ARHGEF11, ARHGEF12, ARHGEF15, ARHGEF16, ARHGEF17, ARHGEF18, ARHGEF19, ARHGEF2, ARHGEF25, ARHGEF26, ARHGEF28, ARHGEF3, ARHGEF33, ARHGEF37, ARHGEF38, ARHGEF39, ARHGEF4, ARHGEF40, ARHGEF6, ARHGEF7, ARHGEF9, ARID1A,
ARID1B, ARID2, ARID3A, ARID3B, ARID3C, ARID4A, ARID4B, ARID5A, ARID5B, ARIH1, ARIH2, ARIH2OS, ARK2C, ARK2N, ARL1, ARL10, ARL11, ARL13B, ARL14EP, ARL14EPL, ARL15, ARL16, ARL2, ARL2-SNX15, ARL2BP,
ARL3, ARL4A, ARL4C, ARL4D, ARL5A, ARL5B, ARL6, ARL6IP1, ARL6IP4, ARL6IP5, ARL6IP6, ARL8A, ARL8B, ARMC1, ARMC10, ARMC2, ARMC3, ARMC5, ARMC6, ARMC7, ARMC8, ARMC9, ARMCX1, ARMCX2, ARMCX4,
ARMCX5, ARMCX6, ARMH1, ARMH2, ARMH3, ARMH4, ARMS2, ARNT, ARNT2, ARPC1A, ARPC1B, ARPC2, ARPC3, ARPC4, ARPC4-TTLL3, ARPC5, ARPC5L, ARPIN, ARPIN-AP3S2, ARPP19, ARPP21, ARRB1, ARRB2, ARRDC1, ARRDC2,
ARRDC3, ARRDC4, ARRDC5, ARSA, ARSB, ARSD, ARSG, ARSI, ARSJ, ARSK, ART1, ART3, ART4, ART5, ARTN, ARV1, ARVCF, ARX, AS3MT, ASAH1, ASAH2, ASAH2B, ASAP1, ASAP2, ASAP3,
ASB1, ASB10, ASB13, ASB14, ASB16, ASB18, ASB2, ASB3, ASB4, ASB5, ASB6, ASB7, ASB8, ASCC1, ASCC2, ASCC3, ASCL1, ASCL2, ASCL5, ASDURF, ASF1A, ASF1B, ASGR1, ASGR2, ASH1L,
ASH2L, ASIC1, ASIC2, ASIC3, ASIC4, ASL, ASMTL, ASNS, ASNSD1, ASPA, ASPG, ASPH, ASPHD1, ASPHD2, ASPM, ASPNAT, ASPSCR1, ASRGL1, ASS1, ASTE1, ASTL, ASTN1, ASTN2, ASXL1, ASXL2,
ASXL3, ASZ1, ATAD1, ATAD2, ATAD2B, ATAD3A, ATAD3B, ATAD3C, ATAD5, ATAT1, ATCAY, ATE1, ATF1, ATF2, ATF3, ATF4, ATF5, ATF6, ATF6B, ATF7, ATF7-NPFF, ATF7IP, ATF7IP2, ATG10, ATG101,
ATG12, ATG13, ATG14, ATG16L1, ATG16L2, ATG2A, ATG2B, ATG3, ATG4A, ATG4B, ATG4C, ATG4D, ATG5, ATG7, ATG9A, ATG9B, ATIC, ATL1, ATL2, ATL3, ATM, ATMIN, ATN1, ATOH1, ATOH8,
ATOSA, ATOSB, ATOX1, ATP10A, ATP10B, ATP10D, ATP11A, ATP11B, ATP11C, ATP12A, ATP13A1, ATP13A2, ATP13A3, ATP13A4, ATP13A5, ATP1A1, ATP1A2, ATP1A3, ATP1A4, ATP1B1, ATP1B2, ATP1B3, ATP23, ATP2A1, ATP2A2,
ATP2A3, ATP2B1, ATP2B2, ATP2B3, ATP2B4, ATP2C1, ATP2C2, ATP4A, ATP5F1A, ATP5F1B, ATP5F1C, ATP5F1D, ATP5F1E, ATP5IF1, ATP5MC1, ATP5MC2, ATP5MC3, ATP5ME, ATP5MF, ATP5MF-PTCD1, ATP5MG, ATP5MGL, ATP5MJ, ATP5MK, ATP5PB,
ATP5PD, ATP5PF, ATP5PO, ATP6AP1, ATP6AP1L, ATP6AP2, ATP6V0A1, ATP6V0A2, ATP6V0A4, ATP6V0B, ATP6V0C, ATP6V0D1, ATP6V0D2, ATP6V0E1, ATP6V0E2, ATP6V1A, ATP6V1B1, ATP6V1B2, ATP6V1C1, ATP6V1C2, ATP6V1D, ATP6V1E1, ATP6V1E2, ATP6V1F, ATP6V1G1,
ATP6V1G2, ATP6V1G2-DDX39B, ATP6V1H, ATP7A, ATP7B, ATP8A1, ATP8A2, ATP8B1, ATP8B2, ATP8B3, ATP8B4, ATP9A, ATP9B, ATPAF1, ATPAF2, ATPSCKMT, ATR, ATRAID, ATRIP, ATRN, ATRNL1, ATRX, ATXN1, ATXN10, ATXN1L,
ATXN2, ATXN2L, ATXN3, ATXN7, ATXN7L1, ATXN7L2, ATXN7L3, ATXN7L3B, AUH, AUNIP, AUP1, AURKA, AURKAIP1, AURKB, AURKC, AUTS2, AVEN, AVIL, AVL9, AVP, AVPI1, AVPR1A, AVPR1B, AVPR2, AWAT1,
AXDND1, AXIN1, AXIN2, AXL, AZGP1, AZI2, AZIN1, AZIN2, AZU1, B2M, B3GALNT1, B3GALNT2, B3GALT1, B3GALT2, B3GALT4, B3GALT5, B3GALT6, B3GAT1, B3GAT2, B3GAT3, B3GLCT, B3GNT2, B3GNT3, B3GNT4, B3GNT5,
B3GNT7, B3GNT8, B3GNT9, B4GALNT1, B4GALNT2, B4GALNT3, B4GALNT4, B4GALT1, B4GALT2, B4GALT3, B4GALT4, B4GALT5, B4GALT6, B4GALT7, B4GAT1, B9D1, B9D2, BAALC, BAAT, BABAM1, BABAM2, BACE1, BACE2, BACH1, BACH2,
BAD, BAG1, BAG2, BAG3, BAG4, BAG5, BAG6, BAHCC1, BAHD1, BAIAP2, BAIAP2L1, BAIAP2L2, BAIAP3, BAK1, BAMBI, BANF1, BANF2, BANK1, BANP, BAP1, BAP18, BARD1, BARHL1, BARHL2, BARX1,
BARX2, BASP1, BATF2, BATF3, BAX, BAZ1A, BAZ1B, BAZ2A, BAZ2B, BBC3, BBIP1, BBLN, BBOF1, BBOX1, BBS1, BBS10, BBS12, BBS2, BBS4, BBS5, BBS7, BBS9, BBX, BCAM, BCAN,
BCAP29, BCAP31, BCAR1, BCAR3, BCAS1, BCAS2, BCAS3, BCAS4, BCAT1, BCAT2, BCCIP, BCDIN3D, BCKDHA, BCKDHB, BCKDK, BCL10, BCL11A, BCL11B, BCL2, BCL2A1, BCL2L1, BCL2L10, BCL2L11, BCL2L12, BCL2L13,
BCL2L15, BCL2L2, BCL3, BCL6, BCL6B, BCL7A, BCL7B, BCL7C, BCL9, BCL9L, BCLAF1, BCO1, BCO2, BCOR, BCORL1, BCR, BCS1L, BDH1, BDH2, BDKRB2, BDNF, BDP1, BEAN1, BECN1, BECN2,
BEGAIN, BEND3, BEND4, BEND5, BEND6, BEND7, BEST1, BEST2, BEST3, BET1, BET1L, BEX1, BEX2, BEX3, BEX4, BEX5, BFAR, BFSP1, BFSP2, BHLHA15, BHLHA9, BHLHE22, BHLHE23, BHLHE40, BHLHE41,
BHMT, BHMT2, BICC1, BICD1, BICD2, BICDL1, BICDL2, BICRA, BICRAL, BID, BIK, BIN1, BIN2, BIN3, BIRC2, BIRC3, BIRC5, BIRC6, BIRC7, BIVM, BIVM-ERCC5, BKGD, BLACE, BLCAP, BLK,
BLM, BLMH, BLNK, BLOC1S1, BLOC1S2, BLOC1S3, BLOC1S4, BLOC1S5, BLOC1S5-TXNDC5, BLOC1S6, BLTP1, BLTP2, BLTP3A, BLTP3B, BLVRA, BLVRB, BLZF1, BMAL1, BMAL2, BMERB1, BMF, BMI1, BMP1, BMP2, BMP2K,
BMP3, BMP4, BMP5, BMP6, BMP7, BMP8A, BMP8B, BMPER, BMPR1A, BMPR1B, BMPR2, BMS1, BNC1, BNC2, BNIP1, BNIP2, BNIP3, BNIP3L, BNIPL, BOC, BOD1, BOD1L1, BOD1L2, BOK, BOLA1,
BOLA3, BOLL, BOP1, BORA, BORCS5, BORCS7, BORCS7-ASMT, BORCS8, BPGM, BPHL, BPI, BPIFA1, BPIFA2, BPIFB2, BPIFB3, BPIFB4, BPIFC, BPNT1, BPNT2, BPTF, BRAF, BRAP, BRAT1, BRCA1, BRCA2,
BRCC3, BRD1, BRD10, BRD2, BRD3, BRD3OS, BRD4, BRD7, BRD8, BRD9, BRDT, BRF1, BRF2, BRI3, BRI3BP, BRINP1, BRINP2, BRINP3, BRIP1, BRIX1, BRK1, BRME1, BRMS1, BRMS1L, BROX,
BRPF1, BRPF3, BRSK1, BRSK2, BRWD1, BRWD3, BSCL2, BSDC1, BSG, BSN, BSND, BSPRY, BST1, BST2, BSX, BTAF1, BTBD1, BTBD10, BTBD16, BTBD17, BTBD18, BTBD19, BTBD2, BTBD3, BTBD6,
BTBD7, BTBD8, BTBD9, BTC, BTD, BTF3, BTF3L4, BTG1, BTG2, BTG3, BTG4, BTK, BTN1A1, BTN2A1, BTN2A2, BTN3A1, BTN3A2, BTN3A3, BTNL8, BTNL9, BTRC, BUB1, BUB1B, BUB3, BUD13,
BUD23, BUD31, BYSL, BZW1, BZW2, C10orf143, C10orf53, C10orf55, C10orf67, C10orf71, C10orf90, C11orf16, C11orf24, C11orf52, C11orf65, C11orf68, C11orf71, C11orf86, C11orf87, C11orf91, C11orf96, C11orf97, C11orf98, C12orf42, C12orf43,
C12orf56, C12orf57, C12orf60, C12orf76, C13orf42, C13orf46, C14orf119, C14orf132, C14orf39, C14orf93, C15orf40, C15orf61, C16orf46, C16orf78, C16orf86, C16orf89, C16orf95, C17orf100, C17orf107, C17orf113, C17orf58, C17orf67, C17orf75, C18orf21, C18orf32,
C18orf54, C18orf63, C19orf12, C19orf25, C19orf38, C19orf44, C19orf47, C19orf48P, C19orf53, C19orf67, C19orf73, C19orf81, C19orf84, C19orf85, C1D, C1GALT1, C1GALT1C1, C1GALT1C1L, C1orf105, C1orf116, C1orf122, C1orf141, C1orf159, C1orf167, C1orf174,
C1orf185, C1orf198, C1orf21, C1orf210, C1orf216, C1orf226, C1orf232, C1orf35, C1orf50, C1orf52, C1orf53, C1orf54, C1orf56, C1orf74, C1orf87, C1orf94, C1QBP, C1QC, C1QL1, C1QL2, C1QL3, C1QL4, C1QTNF1, C1QTNF12, C1QTNF2,
C1QTNF3, C1QTNF5, C1QTNF6, C1QTNF8, C1QTNF9B, C1R, C1RL, C1S, C2, C20orf144, C20orf204, C20orf96, C21orf58, C21orf91, C22orf15, C22orf23, C22orf39, C22orf42, C22orf46P, C2CD2, C2CD2L, C2CD3, C2CD4A, C2CD4B, C2CD4C,
C2CD4D, C2CD5, C2orf15, C2orf42, C2orf68, C2orf69, C2orf72, C2orf76, C2orf80, C2orf81, C2orf92, C3, C3orf18, C3orf38, C3orf49, C3orf52, C3orf62, C3orf70, C3orf80, C3orf85, C3orf86P, C4orf33, C4orf36, C4orf46, C4orf50,
C4orf51, C4orf54, C5AR1, C5AR2, C5orf15, C5orf22, C5orf24, C5orf34, C5orf47, C5orf52, C5orf58, C5orf63, C5orf67, C6, C6orf118, C6orf120, C6orf132, C6orf136, C6orf141, C6orf15, C6orf47, C6orf52, C6orf58, C6orf62, C6orf89,
C7, C7orf25, C7orf33, C7orf57, C8G, C8orf33, C8orf34, C8orf44, C8orf48, C8orf58, C8orf76, C8orf82, C8orf88, C9, C9orf40, C9orf43, C9orf50, C9orf72, C9orf78, C9orf85, CA1, CA10, CA11, CA12, CA13,
CA14, CA2, CA3, CA4, CA5B, CA7, CA8, CA9, CAAP1, CAB39, CAB39L, CABCOCO1, CABIN1, CABLES1, CABLES2, CABP1, CABS1, CABYR, CACFD1, CACHD1, CACNA1A, CACNA1B, CACNA1C, CACNA1D, CACNA1E,
CACNA1F, CACNA1G, CACNA1H, CACNA1S, CACNA2D1, CACNA2D2, CACNA2D3, CACNA2D4, CACNB1, CACNB2, CACNB3, CACNB4, CACNG2, CACNG5, CACNG6, CACNG7, CACNG8, CACTIN, CACUL1, CACYBP, CAD, CADM1, CADM2, CADM3, CADM4,
CADPS, CADPS2, CAGE1, CALB1, CALB2, CALCA, CALCB, CALCOCO1, CALCOCO2, CALCR, CALCRL, CALD1, CALHM2, CALHM4, CALHM5, CALHM6, CALM1, CALM2, CALM3, CALML4, CALN1, CALR, CALR3, CALU, CALY,
CAMK1, CAMK1D, CAMK2A, CAMK2B, CAMK2D, CAMK2G, CAMK2N1, CAMK2N2, CAMK4, CAMKK1, CAMKK2, CAMKMT, CAMKV, CAMLG, CAMSAP1, CAMSAP2, CAMSAP3, CAMTA1, CAMTA2, CAND1, CAND2, CANT1, CANX, CAP1, CAP2,
CAPG, CAPN1, CAPN10, CAPN11, CAPN12, CAPN13, CAPN14, CAPN15, CAPN2, CAPN3, CAPN5, CAPN7, CAPN8, CAPNS1, CAPRIN1, CAPRIN2, CAPS, CAPS2, CAPSL, CAPZA1, CAPZA2, CAPZB, CARD10, CARD11, CARD14,
CARD16, CARD18, CARD19, CARD6, CARD8, CARD9, CARF, CARHSP1, CARINH, CARM1, CARMIL1, CARMIL2, CARMIL3, CARNMT1, CARNS1, CARS1, CARS2, CARTPT, CASC3, CASD1, CASK, CASKIN1, CASKIN2, CASP1, CASP10,
CASP14, CASP2, CASP3, CASP4, CASP5, CASP6, CASP7, CASP8, CASP9, CASQ1, CASR, CAST, CASTOR1, CASTOR2, CASTOR3P, CASZ1, CAT, CATIP, CATSPER1, CATSPER2, CATSPER4, CATSPERB, CATSPERD, CATSPERE, CATSPERG,
CATSPERQ, CATSPERT, CATSPERZ, CAV1, CAV2, CAVIN1, CAVIN2, CAVIN3, CBARP, CBFA2T2, CBFA2T3, CBFB, CBL, CBLB, CBLC, CBLIF, CBLL1, CBLN1, CBLN2, CBLN3, CBLN4, CBR1, CBR3, CBR4, CBX1,
CBX2, CBX3, CBX4, CBX5, CBX6, CBX7, CBX8, CBY1, CBY3, CC2D1A, CC2D1B, CC2D2A, CC2D2B, CCAR1, CCAR2, CCBE1, CCDC102A, CCDC102B, CCDC106, CCDC107, CCDC110, CCDC112, CCDC117, CCDC12, CCDC120,
CCDC121, CCDC122, CCDC124, CCDC125, CCDC126, CCDC127, CCDC13, CCDC134, CCDC136, CCDC137, CCDC138, CCDC14, CCDC140, CCDC141, CCDC142, CCDC144NL, CCDC146, CCDC148, CCDC149, CCDC15, CCDC150, CCDC152, CCDC154, CCDC157, CCDC159,
CCDC160, CCDC163, CCDC167, CCDC169, CCDC17, CCDC170, CCDC171, CCDC172, CCDC174, CCDC175, CCDC177, CCDC178, CCDC18, CCDC180, CCDC181, CCDC182, CCDC184, CCDC185, CCDC186, CCDC191, CCDC192, CCDC194, CCDC200, CCDC22, CCDC24,
CCDC25, CCDC27, CCDC28A, CCDC28A-AS1, CCDC28B, CCDC3, CCDC30, CCDC32, CCDC33, CCDC34, CCDC38, CCDC39, CCDC40, CCDC42, CCDC43, CCDC47, CCDC50, CCDC51, CCDC57, CCDC59, CCDC6, CCDC60, CCDC61, CCDC62, CCDC63,
CCDC66, CCDC68, CCDC69, CCDC7, CCDC70, CCDC71, CCDC71L, CCDC73, CCDC77, CCDC78, CCDC8, CCDC80, CCDC81, CCDC82, CCDC83, CCDC85A, CCDC85B, CCDC85C, CCDC86, CCDC87, CCDC88A, CCDC88B, CCDC88C, CCDC9, CCDC90B,
CCDC91, CCDC92, CCDC93, CCDC97, CCDC9B, CCER1, CCER2, CCHCR1, CCK, CCKAR, CCKBR, CCL19, CCL2, CCL20, CCL25, CCL26, CCL27, CCL28, CCL4L1, CCM2, CCM2L, CCN1, CCN2, CCN3, CCN4,
CCN6, CCNA1, CCNA2, CCNB1, CCNB1IP1, CCNB2, CCNB3, CCNC, CCND1, CCND2, CCND3, CCNDBP1, CCNE1, CCNE2, CCNF, CCNG1, CCNG2, CCNH, CCNI, CCNI2, CCNJ, CCNJL, CCNK, CCNL1, CCNL2,
CCNO, CCNP, CCNQ, CCNT1, CCNT2, CCNY, CCNYL1, CCP110, CCPG1, CCR1, CCR10, CCR3, CCR7, CCRL2, CCS, CCSAP, CCSER1, CCSER2, CCT2, CCT3, CCT4, CCT5, CCT6A, CCT6B, CCT7,
CCT8, CD109, CD14, CD151, CD160, CD163, CD163L1, CD164, CD164L2, CD180, CD19, CD1D, CD2, CD200, CD209, CD22, CD24, CD247, CD248, CD274, CD276, CD2AP, CD2BP2, CD300A, CD300C,
CD300H, CD300LB, CD300LD, CD300LG, CD302, CD320, CD33, CD34, CD36, CD37, CD4, CD40, CD44, CD46, CD47, CD5, CD53, CD55, CD58, CD59, CD6, CD63, CD68, CD7, CD70,
CD72, CD79B, CD80, CD81, CD82, CD83, CD86, CD8A, CD8B, CD9, CD96, CD99, CD99L2, CDA, CDADC1, CDAN1, CDC123, CDC14A, CDC14B, CDC16, CDC20, CDC20B, CDC23, CDC25A, CDC25B,
CDC25C, CDC26, CDC27, CDC34, CDC37, CDC37L1, CDC40, CDC42, CDC42BPA, CDC42BPB, CDC42BPG, CDC42EP1, CDC42EP2, CDC42EP3, CDC42EP4, CDC42EP5, CDC42SE1, CDC42SE2, CDC45, CDC50A, CDC5L, CDC6, CDC7, CDC73, CDCA2,
CDCA3, CDCA4, CDCA5, CDCA7, CDCA7L, CDCA8, CDCP1, CDCP2, CDH1, CDH10, CDH11, CDH12, CDH13, CDH15, CDH16, CDH18, CDH2, CDH20, CDH22, CDH23, CDH24, CDH26, CDH3, CDH4, CDH5,
CDH6, CDH7, CDH8, CDH9, CDHR1, CDHR2, CDHR3, CDHR4, CDIN1, CDIP1, CDIPT, CDK1, CDK10, CDK11A, CDK11B, CDK12, CDK13, CDK14, CDK15, CDK16, CDK17, CDK18, CDK19, CDK2, CDK20,
CDK2AP1, CDK2AP2, CDK3, CDK4, CDK5, CDK5R1, CDK5R2, CDK5RAP1, CDK5RAP2, CDK5RAP3, CDK6, CDK7, CDK8, CDK9, CDKAL1, CDKL1, CDKL2, CDKL3, CDKL4, CDKL5, CDKN1A, CDKN1B, CDKN1C, CDKN2A, CDKN2AIP,
CDKN2B, CDKN2C, CDKN2D, CDKN3, CDNF, CDO1, CDON, CDPF1, CDR2, CDR2L, CDRT4, CDS1, CDS2, CDT1, CDV3, CDX1, CDX2, CDX4, CDYL, CDYL2, CEACAM1, CEACAM21, CEACAM3, CEACAM5, CEACAM7,
CEACAM8, CEBPA, CEBPB, CEBPD, CEBPE, CEBPG, CEBPZ, CEBPZOS, CECR2, CELA1, CELF1, CELF2, CELF3, CELF4, CELF5, CELF6, CELSR1, CELSR2, CELSR3, CEMIP, CEMIP2, CEMP1, CENATAC, CEND1, CENPA,
CENPB, CENPBD1P, CENPC, CENPE, CENPF, CENPH, CENPI, CENPK, CENPL, CENPM, CENPN, CENPO, CENPP, CENPQ, CENPS, CENPS-CORT, CENPT, CENPU, CENPV, CENPVL3, CENPW, CENPX, CEP104, CEP112, CEP120,
CEP126, CEP128, CEP131, CEP135, CEP15, CEP152, CEP162, CEP164, CEP170, CEP170B, CEP19, CEP192, CEP20, CEP250, CEP290, CEP295, CEP350, CEP41, CEP43, CEP44, CEP55, CEP57, CEP57L1, CEP63, CEP68,
CEP70, CEP72, CEP76, CEP78, CEP83, CEP85, CEP85L, CEP89, CEP95, CEP97, CEPT1, CER1, CERCAM, CERK, CERKL, CERS1, CERS2, CERS3, CERS4, CERS5, CERS6, CERT1, CES1, CES2, CES3,
CES4A, CES5A, CETN1, CETN2, CETN3, CFAP100, CFAP107, CFAP119, CFAP126, CFAP144, CFAP157, CFAP161, CFAP184, CFAP20, CFAP206, CFAP20DC, CFAP210, CFAP221, CFAP251, CFAP263, CFAP276, CFAP298, CFAP298-TCP10L, CFAP299, CFAP300,
CFAP36, CFAP410, CFAP418, CFAP43, CFAP44, CFAP45, CFAP46, CFAP47, CFAP52, CFAP53, CFAP54, CFAP57, CFAP58, CFAP61, CFAP65, CFAP68, CFAP69, CFAP70, CFAP73, CFAP74, CFAP77, CFAP90, CFAP91, CFAP92, CFAP95,
CFAP96, CFAP97, CFAP97D1, CFAP97D2, CFAP99, CFB, CFD, CFDP1, CFH, CFI, CFL1, CFL2, CFLAR, CFTR, CGAS, CGB1, CGB2, CGB7, CGGBP1, CGN, CGNL1, CGREF1, CGRRF1, CH25H, CHAC1,
CHAC2, CHAD, CHADL, CHAF1A, CHAF1B, CHAMP1, CHAT, CHCHD1, CHCHD10, CHCHD2, CHCHD3, CHCHD4, CHCHD5, CHCHD6, CHCHD7, CHCT1, CHD1, CHD1L, CHD2, CHD3, CHD4, CHD5, CHD6, CHD7, CHD8,
CHD9, CHDH, CHEK1, CHEK2, CHERP, CHFR, CHGA, CHGB, CHI3L2, CHIC1, CHIC2, CHID1, CHIT1, CHKA, CHKB, CHKB-CPT1B, CHL1, CHLSN, CHM, CHML, CHMP1A, CHMP1B, CHMP2A, CHMP2B, CHMP3,
CHMP4A, CHMP4B, CHMP4C, CHMP5, CHMP6, CHMP7, CHN1, CHN2, CHODL, CHORDC1, CHP1, CHP2, CHPF, CHPF2, CHPT1, CHRAC1, CHRD, CHRDL1, CHRDL2, CHRM1, CHRM2, CHRM3, CHRM5, CHRNA1, CHRNA10,
CHRNA2, CHRNA3, CHRNA4, CHRNA5, CHRNA6, CHRNA7, CHRNA9, CHRNB1, CHRNB2, CHRNB4, CHRND, CHRNE, CHRNG, CHST1, CHST10, CHST11, CHST12, CHST13, CHST14, CHST15, CHST2, CHST3, CHST4, CHST5, CHST6,
CHST7, CHST8, CHST9, CHSY1, CHSY3, CHTF18, CHTF8, CHTOP, CHUK, CHURC1, CHURC1-FNTB, CIAO1, CIAO2A, CIAO2B, CIAO3, CIAPIN1, CIART, CIB1, CIB2, CIBAR1, CIBAR2, CIC, CIDEA, CIDEC, CIITA,
CILK1, CILP, CILP2, CIMAP1D, CIMAP2, CIMAP3, CIMIP1, CIMIP2A, CIMIP2B, CIMIP2C, CIMIP5, CIMIP6, CINP, CIP2A, CIPC, CIRBP, CIROP, CIRSR, CISD1, CISD2, CISD3, CISH, CIT, CITED1, CITED2,
CITED4, CIZ1, CKAP2, CKAP2L, CKAP4, CKAP5, CKB, CKLF, CKLF-CMTM1, CKM, CKMT2, CKS1B, CKS2, CLASP1, CLASP2, CLASRP, CLBA1, CLCA4, CLCC1, CLCF1, CLCN1, CLCN2, CLCN3, CLCN4, CLCN5,
CLCN6, CLCN7, CLCNKA, CLCNKB, CLDN1, CLDN10, CLDN11, CLDN12, CLDN14, CLDN15, CLDN16, CLDN18, CLDN19, CLDN2, CLDN23, CLDN24, CLDN3, CLDN4, CLDN6, CLDN7, CLDN9, CLDND1, CLDND2, CLEC11A, CLEC12A,
CLEC12B, CLEC14A, CLEC16A, CLEC1A, CLEC20A, CLEC2A, CLEC2B, CLEC2L, CLEC3B, CLEC4A, CLEC4C, CLEC4D, CLEC4F, CLEC4M, CLEC5A, CLEC6A, CLEC7A, CLGN, CLHC1, CLIC1, CLIC4, CLIC5, CLIC6, CLINT1, CLIP1,
CLIP2, CLIP3, CLIP4, CLK1, CLK2, CLK3, CLK4, CLLU1, CLMB, CLMN, CLMP, CLN3, CLN5, CLN6, CLN8, CLNS1A, CLOCK, CLP1, CLPB, CLPP, CLPSL1, CLPSL2, CLPTM1, CLPTM1L, CLPX,
CLSPN, CLSTN1, CLSTN2, CLSTN3, CLTA, CLTB, CLTC, CLTCL1, CLU, CLUH, CLUL1, CLVS1, CLVS2, CLXN, CLYBL, CMAS, CMBL, CMC1, CMC2, CMC4, CMIP, CMKLR1, CMKLR2, CMPK1, CMPK2,
CMSS1, CMTM1, CMTM2, CMTM3, CMTM4, CMTM5, CMTM6, CMTM7, CMTM8, CMTR1, CMTR2, CMYA5, CNBD1, CNBD2, CNBP, CNDP1, CNDP2, CNEP1R1, CNGA1, CNGA2, CNGA3, CNGA4, CNGB1, CNGB3, CNIH1,
CNIH2, CNIH3, CNIH4, CNKSR1, CNKSR2, CNKSR3, CNMD, CNN1, CNN2, CNN3, CNNM1, CNNM2, CNNM3, CNNM4, CNOT1, CNOT10, CNOT11, CNOT12, CNOT2, CNOT3, CNOT4, CNOT6, CNOT6L, CNOT7, CNOT8,
CNOT9, CNP, CNPPD1, CNPY1, CNPY2, CNPY3, CNPY4, CNR1, CNR2, CNRIP1, CNST, CNTD1, CNTFR, CNTLN, CNTN1, CNTN2, CNTN3, CNTN4, CNTN5, CNTN6, CNTNAP1, CNTNAP2, CNTNAP3B, CNTNAP4, CNTNAP5,
CNTRL, CNTROB, COA1, COA3, COA4, COA5, COA6, COA7, COA8, COASY, COBL, COBLL1, COCH, COG1, COG2, COG3, COG4, COG5, COG6, COG7, COG8, COIL, COL10A1, COL11A1, COL11A2,
COL12A1, COL13A1, COL14A1, COL15A1, COL16A1, COL17A1, COL18A1, COL19A1, COL1A1, COL1A2, COL20A1, COL21A1, COL22A1, COL23A1, COL24A1, COL25A1, COL26A1, COL27A1, COL28A1, COL2A1, COL4A1, COL4A2, COL4A3, COL4A4, COL4A5,
COL4A6, COL5A1, COL5A2, COL5A3, COL6A1, COL6A2, COL6A3, COL6A5, COL7A1, COL8A1, COL8A2, COL9A1, COL9A2, COL9A3, COLEC10, COLEC11, COLEC12, COLGALT1, COLGALT2, COLQ, COMMD1, COMMD10, COMMD2, COMMD3, COMMD3-BMI1,
COMMD4, COMMD5, COMMD6, COMMD7, COMMD8, COMMD9, COMP, COMT, COMTD1, COP1, COPA, COPB1, COPB2, COPE, COPG1, COPG2, COPRS, COPS2, COPS3, COPS4, COPS5, COPS6, COPS7A, COPS7B, COPS8,
COPS9, COPZ1, COPZ2, COQ10A, COQ10B, COQ2, COQ3, COQ4, COQ5, COQ6, COQ7, COQ8A, COQ8B, COQ9, CORIN, CORO1B, CORO1C, CORO2A, CORO2B, CORO6, CORO7, CORO7-PAM16, COTL1, COX10, COX11,
COX14, COX15, COX16, COX17, COX18, COX19, COX20, COX4I1, COX4I2, COX5A, COX5B, COX6A1, COX6B1, COX6B2, COX6C, COX7A1, COX7A2, COX7A2L, COX7B, COX7C, COX8A, COXFA4, COXFA4L2, COXFA4L3, CP,
CPA1, CPA2, CPA3, CPA4, CPA5, CPAMD8, CPAP, CPB1, CPD, CPE, CPEB1, CPEB2, CPEB3, CPEB4, CPED1, CPLANE1, CPLANE2, CPLX1, CPLX2, CPLX3, CPLX4, CPM, CPNE1, CPNE2, CPNE3,
CPNE4, CPNE5, CPNE6, CPNE7, CPNE8, CPOX, CPPED1, CPQ, CPS1, CPSF1, CPSF2, CPSF3, CPSF4, CPSF4L, CPSF6, CPSF7, CPT1A, CPT1B, CPT1C, CPT2, CPTP, CPVL, CPXCR1, CPXM1, CPXM2,
CPZ, CR1, CR1L, CR2, CRABP1, CRABP2, CRACD, CRACDL, CRACR2A, CRACR2B, CRADD, CRAMP1, CRAT, CRB2, CRB3, CRBN, CRCP, CREB1, CREB3, CREB3L1, CREB3L2, CREB3L3, CREB3L4, CREB5, CREBBP,
CREBL2, CREBRF, CREBZF, CREG1, CREG2, CRELD1, CRELD2, CREM, CRH, CRHBP, CRHR1, CRHR2, CRIM1, CRIP1, CRIP2, CRIP3, CRIPAK, CRIPT, CRIPTO, CRISP2, CRISPLD1, CRISPLD2, CRK, CRKL, CRLF1,
CRLF3, CRLS1, CRMP1, CRNKL1, CROCC, CROCC2, CROT, CRPPA, CRTAC1, CRTAM, CRTAP, CRTC1, CRTC2, CRTC3, CRX, CRY1, CRY2, CRYAB, CRYBA1, CRYBA2, CRYBA4, CRYBB1, CRYBB3, CRYBG1, CRYBG2,
CRYBG3, CRYGA, CRYGB, CRYGD, CRYGN, CRYL1, CRYM, CRYZ, CRYZL1, CS, CSAD, CSAG1, CSDE1, CSE1L, CSF1, CSF2RA, CSF2RB, CSF3, CSGALNACT1, CSGALNACT2, CSH2, CSHL1, CSK, CSKMT, CSMD1,
CSMD2, CSMD3, CSNK1A1, CSNK1D, CSNK1E, CSNK1G1, CSNK1G2, CSNK1G3, CSNK2A1, CSNK2A2, CSNK2A3, CSNK2B, CSPG4, CSPG5, CSPP1, CSRNP1, CSRNP2, CSRNP3, CSRP1, CSRP2, CSRP3, CST11, CST3, CST6, CST8,
CST9, CST9L, CSTB, CSTF1, CSTF2, CSTF2T, CSTF3, CSTL1, CSTPP1, CT55, CT62, CTBP1, CTBP2, CTBS, CTC1, CTCF, CTCFL, CTDNEP1, CTDP1, CTDSP1, CTDSP2, CTDSPL, CTDSPL2, CTF1, CTH,
CTHRC1, CTIF, CTNNA1, CTNNA2, CTNNA3, CTNNAL1, CTNNB1, CTNNBIP1, CTNNBL1, CTNND1, CTNND2, CTNS, CTPS1, CTPS2, CTR9, CTRB1, CTRB2, CTSA, CTSB, CTSC, CTSD, CTSF, CTSH, CTSK, CTSL,
CTSS, CTSV, CTSZ, CTTN, CTTNBP2, CTTNBP2NL, CTU1, CTU2, CTXN1, CTXN2, CTXN3, CTXND1, CUEDC1, CUEDC2, CUL1, CUL2, CUL3, CUL4A, CUL4B, CUL5, CUL7, CUL9, CUTA, CUTC, CUX1
